Organism: Homo sapiens
Source: Harmonizome dataset DISEASES Text-mining Gene-Disease Association Evidence Scores
Set type: disease
Association: gene-disease associations from automated text-mining of biomedical literature
Measurement: association by text-mining

Genes (11):
- NUP62 (nucleoporin 62)
- KRT83 (keratin 83)
- SERPINB6 (serpin family B member 6)
- SERPINB3 (serpin family B member 3)
- BIRC5 (baculoviral IAP repeat containing 5)
- MMP7 (matrix metallopeptidase 7)
- PCNA (proliferating cell nuclear antigen)
- CDH1 (cadherin 1)
- SMUG1 (single-strand-selective monofunctional uracil-DNA glycosylase 1)
- VEGFA (vascular endothelial growth factor A)
- MMP9 (matrix metallopeptidase 9)

Set: parotid gland cancer
A salivary gland cancer that is located_in the parotid gland. (Human Disease Ontology, DOID_9036)
